Gene set: hras
Organism: Homo sapiens
Source: Harmonizome dataset GeneRIF Biological Term Annotations
Set type: biological term
Association: gene-biological term associations from literature-supported statements describing functions of genes
Measurement: association by literature curation
Harvey rat sarcoma viral oncogene homolog. This gene belongs to the Ras oncogene family, whose members are related to the transforming genes of mammalian sarcoma retroviruses. The products encoded by these genes function in signal transduction pathways. These proteins can bind GTP and GDP, and they have intrinsic GTPase activity. This protein undergoes a continuous cycle of de- and re-palmitoylation, which regulates its rapid exchange between the plasma membrane and the Golgi apparatus. Mutations in this gene cause Costello syndrome, a disease characterized by increased growth at the prenatal stage, growth deficiency at the postnatal stage, predisposition to tumor formation, mental retardation, skin and musculoskeletal abnormalities, distinctive facial appearance and cardiovascular abnormalities. Defects in this gene are implicated in a variety of cancers, including bladder cancer, follicular thyroid cancer, and oral squamous cell carcinoma. Multiple transcript variants, which encode different isoforms, have been identified for this gene. [provided by RefSeq, Jul 2008] (NCBI Entrez Gene Database, 3265)

Genes (71):
AKT1, ATG5, BLNK, BMI1, BRAF, BTRC, CARD9, CBL, CCNB1, CD81, CDKN2A, CHST11, CLDN1, CLEC7A, CTNNB1, DNMT1, EGFR, EGR1, FGF23, FGFR3, FUT7, GAP43, GNA11, GNAQ, HRAS,
ID1, IGFBP3, IL1B, JUNB, KLF5, KRAS, LYPLA1, LYPLA2, MAP2K1, MAP2K2, MAPK1, MAPK3, MAPK8, MMP13, MMP9, MYCL, NCOA4, NOS1, NOS3, NRAS, PBK, PIK3CA, PLXNB1, PTCH1, PTEN,
RAC1, RAD17, RAF1, RASA1, RASGRF1, RCE1, RET, RGL2, RHOC, RRAS, RUSC1, SCRIB, SERPINE1, SH3KBP1, SLC5A8, SPRY2, TGFB1, TNF, TP53, USP17L9P, VEGFA
